Organism: Drosophila melanogaster
Source: FlyEnrichr library GO Biological Process GeneRIF
Set type: genes linked to the term through PubMed papers that mention both

Genes (13):
- Act42A (Actin 42A)
- aop (anterior open)
- CtBP (C-terminal Binding Protein)
- gro (groucho)
- H (Hairless)
- heph (hephaestus)
- hpo (hippo)
- N (Notch)
- Rab11 (Rab11)
- Su(H) (Suppressor of Hairless)
- ttk (tramtrack)
- vg (vestigial)
- wg (wingless)

Set: fusion cell fate specification (GO:0035156)
